GO term: negative regulation of acute inflammatory response
Species: Macaca mulatta
Database: Gene Ontology annotations
Description: Any process that stops, prevents, or reduces the frequency, rate, or extent of an acute inflammatory response.
Identifier: GO:0002674
Synonyms: down regulation of acute inflammatory response; down-regulation of acute inflammatory response; downregulation of acute inflammatory response
Parent terms: is a regulation of acute inflammatory response; is a negative regulation of inflammatory response
Regulates: negatively regulates acute inflammatory response
Aspect: biological process
Evidence codes: IEA electronic annotation

Genes annotated directly (1):
- INS (insulin): involved in, IEA
